CHLORHEXIDINE GLUCONATE
Homo sapiens, DGIdb

Targets (19):
- RORC (RAR related orphan receptor C): DTC
- GBA1 (glucosylceramidase beta 1): DTC
- PAX8 (paired box 8): DTC
- EHMT2 (euchromatic histone lysine methyltransferase 2): DTC
- PLIN1 (perilipin 1): DTC
- UBE2N (ubiquitin conjugating enzyme E2 N): DTC
- CYP2D6 (cytochrome P450 family 2 subfamily D member 6 (gene/pseudogene)): DTC
- ATXN2 (ataxin 2): DTC
- MC4R (melanocortin 4 receptor): DTC
- PPARD (peroxisome proliferator activated receptor delta): DTC
- IDH1 (isocitrate dehydrogenase (NADP(+)) 1): DTC
- MMP2 (matrix metallopeptidase 2): NCI
- AR (androgen receptor): DTC
- USP1 (ubiquitin specific peptidase 1): DTC
- RAD52 (RAD52 DNA repair protein): DTC
- HKDC1 (hexokinase domain containing 1): DTC
- TAC1 (tachykinin precursor 1): NCI
- TARDBP (TAR DNA binding protein): DTC
- HTT (huntingtin): DTC
